Organism: Saccharomyces cerevisiae S288C
Source: Saccharomyces Genome Database phenotype annotations

Genes whose perturbation gives this phenotype (1):
- RSN1 (Rsn1p): null, classical genetics PMID:38325251

Phenotype: resistance to chemicals: increased (strontium(2+))
Parent terms: is a resistance to chemicals: increased
